beta-catenin-ICAT complex
Macaca mulatta, Gene Ontology annotations

Transcription factor complex that inhibits binding of Tcf to beta-catenin while preserving interaction of catenin with cadherin thus inhibiting transcription mediated by beta-catenin-Tcf complex.

Identifier: GO:1990711
Synonyms: CTNNB1-CTNNBIP1 complex
Parent terms: is a RNA polymerase II transcription repressor complex
Aspect: cellular component
Evidence codes: IEA electronic annotation

Genes annotated directly (1):
- CTNNB1 (catenin beta 1): part of, IEA
